Organism: Homo sapiens
Source: Gene Ontology annotations
Aspect: biological process
Evidence codes: IDA direct assay

Genes annotated directly (1):
- MIR21 (microRNA 21): involved in, IDA (occurs in epicardium of ventricle) PMID:23441172

Further genes annotated to more specific terms (3):
MIR1-1 MIR143 MIR145

GO term: phenotypic switching
A reversible switch of a cell from one cell type or form to another, at a frequency above the expected frequency for somatic mutations. Phenotypic switching involves changes in cell morphology and altered gene expression patterns. For example, Candida albicans switches from white cells to opaque cells for sexual mating. Phenotypic switching also occurs in multicellular organisms; smooth muscle cells (SMCs) exhibit phenotypic transitions to allow rapid adaption to fluctuating environmental cues.
Identifier: GO:0036166
Parent terms: is a cellular process
Child terms with annotated genes: establishment or maintenance of cell type involved in phenotypic switching (2); reversible differentiation (1)
